Disease: recurrent hypersomnia
Species: Xenopus tropicalis
Database: Alliance of Genome Resources disease annotations
Description: A sleep disorder that involves recurring bouts of excessive amounts of sleepiness.
Identifier: DOID:8619
Synonyms: disorders of excessive somnolence; DOES (Disorders of Excessive Somnolence); Excessive Somnolence Disorder; excessive somnolence disorders; Hypersomnia; Hypersomnias
Parent terms: is a Intrinsic Sleep Disorders
Child terms with annotated genes: narcolepsy (15)
Evidence codes: IEA electronic annotation

Associated genes (2):
- chkb (choline kinase beta): implicated via orthology, IEA based on CHKB (Hsa)
- mhc2-dab (major histocompatibility complex, class II, DA beta): implicated via orthology, IEA based on HLA-DQB1 (Hsa), HLA-DRB1 (Hsa)

Further genes annotated to more specific terms (13):
LOC116406665, cd40lg, atxn3, dnmt1, LOC108644855, mhc2-daa, hcrtr2, LOC116406856, hcrt, LOC116406483, LOC100496876, LOC100496169, btnl8
